MP_ABNORMAL_ABDOMINAL_WALL_MORPHOLOGY
Mus musculus, MSigDB 2026.2.Mm, Mammalian Phenotype Ontology

any structural anomaly of the margins that enclose the abdominal cavity; the major part is muscular but also includes skin, subcutaneous fat, fascia and the parietal peritoneum

Exact source: MP:0003257

Members (84):
Rock1 Efnb1 Sec24b Atxn1l Cyp26a1 Gldc Cdkn1c Flna Marcks Nuak1 Ccp110 Specc1l Bmp1 Slit3 Efemp1 Irx1 Vangl2 Msh5 Lncpint Aebp1 Grhl2 Igf2 Il6st Pcsk5 Aip
Tfap2a Calr Lrp1 Ndst1 Nat8f5 Mbd4 Foxc1 Myh10 Gli3 Ift122 Chuk Tcf15 Podxl Pdgfra Ift140 Sox11 Msx1 Slc32a1 Cald1 Bmp2 Ift27 Arfgef2 Slc27a4 Scrib Pls3
Psen1 Amt Hoxb4 Mks1 Bmp4 Arhgap35 Lpar4 Txndc15 Mab21l2 Map3k4 Fendrr Tmem216 Ifng Megf8 Ptk7 Lrp2 Hoxa10 Pkd1 Ryr1 Arl15 Runx1t1 Gdf11 Carm1 Ahdc1 Calu
Luzp1 Pitx2 Trip11 Rpl38 Slc12a5 Ift25 Alx4 Trp63 Ptch1
